# FPGS

Organism: Homo sapiens
Source: Harmonizome dataset Pathway Commons Protein-Protein Interactions
Set type: interacting protein
Association: protein-protein associations from low-throughput or high-throughput protein-protein interaction data
Measurement: association by data aggregation

folylpolyglutamate synthase. This gene encodes the folylpolyglutamate synthetase enzyme. This enzyme has a central role in establishing and maintaining both cytosolic and mitochondrial folylpolyglutamate concentrations and, therefore, is essential for folate homeostasis and the survival of proliferating cells. This enzyme catalyzes the ATP-dependent addition of glutamate moieties to folate and folate derivatives. Alternative splicing results in transcript variants encoding different isoforms. [provided by RefSeq, Jan 2014] (NCBI Entrez Gene Database, 2356)

Genes (3):
MAX, TAF1, UBC

Link: http://www.ncbi.nlm.nih.gov/gene/2356
